Organism: Rattus norvegicus
Source: PathWhiz, Enrichment Map gene sets
Note: members projected from human orthologs

Genes (12):
Arg1, Asl, Ass1, Cps1, Gls2, Glud1, Got2, Gpt, Otc, Slc1a4, Slc1a5, Slc25a15

Pathway: Argininosuccinic Aciduria
Identifier: PW000184
